# CRHR1-IT1

Organism: Homo sapiens
Source: miEAA, NPInter mature

microRNAs (43):
- hsa-miR-106a-3p
- hsa-miR-106b-3p
- hsa-miR-136-3p
- hsa-miR-139-3p
- hsa-miR-18a-3p
- hsa-miR-18b-5p
- hsa-miR-190a-5p
- hsa-miR-190b-5p
- hsa-miR-199a-5p
- hsa-miR-199b-5p
- hsa-miR-20b-3p
- hsa-miR-22-3p
- hsa-miR-27b-3p
- hsa-miR-28-3p
- hsa-miR-302a-3p
- hsa-miR-302b-3p
- hsa-miR-302d-3p
- hsa-miR-302e
- hsa-miR-3129-5p
- hsa-miR-320b
- hsa-miR-320c
- hsa-miR-320d
- hsa-miR-326
- hsa-miR-330-3p
- hsa-miR-369-3p
- hsa-miR-371a-3p
- hsa-miR-372-3p
- hsa-miR-373-3p
- hsa-miR-375-3p
- hsa-miR-376a-3p
- hsa-miR-376b-3p
- hsa-miR-384
- hsa-miR-4429
- hsa-miR-495-3p
- hsa-miR-519d-3p
- hsa-miR-520a-5p
- hsa-miR-520b-3p
- hsa-miR-520c-3p
- hsa-miR-520d-5p
- hsa-miR-520e-3p
- hsa-miR-526b-3p
- hsa-miR-6504-3p
- hsa-miR-93-3p
